protein geranylgeranyltransferase activity
Mus musculus, Gene Ontology annotations

Catalysis of the covalent addition of a geranylgeranyl (20-carbon isoprenoid) group via thioether linkages to a cysteine residue at or near the C terminus of a protein.

Identifier: GO:0004661
Synonyms: protein-cysteine geranylgeranyltransferase activity
Parent terms: is a protein prenyltransferase activity
Child terms with annotated genes: CAAX-protein geranylgeranyltransferase activity (2); Rab geranylgeranyltransferase activity (4)
Aspect: molecular function
Evidence codes: EXP inferred from experiment; IEA electronic annotation; IMP mutant phenotype; ISO sequence orthology; ISS sequence or structural similarity

Genes annotated directly (5):
- Fnta (farnesyltransferase, CAAX box, alpha): enables, IMP (part of enzyme-linked receptor protein signaling pathway; part of positive regulation of Rac protein signal transduction; directly positively regulates G protein activity) PMID:14622576; ISS; ISO; IEA
- Pggt1b (protein geranylgeranyltransferase type I, beta subunit): enables, IEA; ISS; ISO
- Ptar1 (protein prenyltransferase alpha subunit repeat containing 1): enables, IEA
- Rabggta (Rab geranylgeranyl transferase, a subunit): enables, ISO; IEA
- Rabggtb (Rab geranylgeranyl transferase, b subunit): enables, EXP PMID:21520375; ISO; IEA
